# hsa-miR-198

Organism: Homo sapiens
Source: Harmonizome dataset TargetScan Predicted Nonconserved microRNA Targets
Set type: microRNA
Association: target gene-microRNA associations predicted using nonconserved miRNA seed sequences
Measurement: association by computational motif search

Genes (377):
FKBP14, ESF1, PSMF1, RGS12, CLMN, CTBP2, LGALS8, KIN, CDY1B, CDY1, ADARB1, PRR23A, TNFSF4, DNAAF10, DDR2, BMPR1A, RPP14, LOC100287036, IDS, SANBR, BIVM, ATP5PD, ADGRB3, CBS, TSFM,
ALS2CL, EGF, RCOR1, VBP1, SLC7A2, NEMP2, TXNDC9, PLXDC2, NOX1, SLC6A2, PRAMEF11, PRY2, RABL3, PRY, RYR3, PRAMEF4, PRAMEF15, PRAMEF5, SH3GL3, SLC30A4, POC1B, PRAMEF6, SGMS2, KLHDC7B, VPS35,
PRAMEF9, DIO1, MMUT, RBMS3, COXFA4L3, FKBP3, RAB11A, MASP1, PAPSS1, S1PR3, RYR2, FAM199X, GATA1, IGFL1, ZNF18, MAPRE2, RAD51, IFNAR1, APOL6, ARHGAP19, BCL2L13, DDX23, NANOG, ACAT1, HCLS1,
MLKL, NLRP12, AGPS, MAB21L2, CLMB, TRIM25, COLGALT2, OTX2, TTL, IL10RA, TPST2, SLC71A2, NUDCD1, TSNAX, ALG10, ALDH1L2, RFX2, TMCO4, SH3TC2, GPSM2, VPS33B, METAP2, OSTC, GBP3, UBL3,
COA8, GBP1, NEBL, KRT34, RPL22L1, NNAT, INA, LGI4, SLC24A4, LRP10, DISC1, STAT2, CDK6, MTFMT, ZNF445, RNF182, OR2H1, KCTD7, USHBP1, ACSF3, CXCR1, ZNF623, CROT, EPPIN, TRIM60,
SCARB2, DNAJC25, ZXDA, IQCJ, NXPE3, ZMAT4, PALM2AKAP2, PAPOLA, PGLS, ADAM19, ZNF300, TUBD1, POLR1E, STK17B, ENTPD6, ZXDB, SDR16C5, TCAIM, CDH11, RAPGEF4, DIPK2B, STAR, PTEN, SASH1, RFXANK,
CHD1, RPAIN, NBN, PTPRH, SLC8B1, ZDHHC15, CLASP1, HEXA, TMEM25, SEZ6, CYTIP, RHOBTB3, COL20A1, IFRD2, SMC6, HMX1, BAG4, CHRNA2, NLRC5, EFEMP2, RGS3, FRS2, ASCL2, SNCAIP, KLK9,
PTCH2, NTN4, MIPOL1, APCDD1L, POLD1, PGC, PCGF5, SNTB1, TCF21, C16orf82, ATG9B, FLYWCH1, BTN3A1, NDRG4, NOP14, FAM133A, ALPP, EXOC5, EXD2, ZNF605, MCHR2, TRABD, YIPF5, L3MBTL4, STAC2,
GPR62, OR51E1, NBPF11, LILRA2, MYCT1, ITGA3, SOHLH2, TTC23, PRNP, VPS13C, DRC8, C3orf38, METTL9, LHX4, INMT, CP, ASXL2, CCDC169-SOHLH2, RAB36, KDSR, ENKUR, SGSM1, MAB21L3, HOOK1, GABRB2,
EMILIN3, NAT16, ZNF317, JAM2, RP9, RETREG1, D2HGDH, FTCD, CAPN2, TBC1D20, PPP1R9A, SCMH1, SORCS1, PRSS16, INIP, CNTF, GPR179, NBPF15, FAM218A, DBX2, TFCP2, CAMKK2, RTL6, UCN2, MPZL1,
FANCD2, TRARG1, GATA5, QTRT2, ARL11, ZNF821, SEC24B, DCDC1, ENTPD1, MAP4, RABIF, FERMT1, MCTS1, SC5D, ACKR3, IVNS1ABP, ATP4A, FOXJ1, LSM12, SLF2, SPATA31D3, SPATA31D4, PHF6, ARHGAP1, HSD17B13,
PHKB, LRRC75A, TBC1D30, WNT5A, SLC5A8, ENDOU, ICAM1, OTUD5, NUP50, TTC5, SAP30L, ARHGEF10L, LCORL, ZDHHC3, PTGER4, SCN3B, ZBTB21, RABGAP1, MACROD2, ISL2, C4orf46, SLC35B4, CHPF, KDM2B, PM20D1,
PFKFB3, ANKRD34C, MUC17, EPCIP, SULT4A1, ZNRF1, SMIM3, DNAJC5G, UAP1L1, EMX2, PUS7, DEFB107B, DEFB107A, CANT1, SLITRK2, BUB3, UBE2H, OR9Q1, COL6A6, SLC2A12, MLX, TRIM7, KCNH2, HOXA4, STOM,
DENND2D, IFT54, CDC14A, DNAJB1, CAPN9, LINGO1, TRIQK, SLC28A3, GNG4, PDCD1LG2, STUM, OR3A2, PTPRT, WSCD1, LILRA6, NAALADL2, PDE4DIP, LYSMD4, RPAP2, EML6, CDK19, PKDCC, PLAU, FAM221B, RASAL1,
KRT12, LOC253044, PHF12, AMPD2, ZBTB7C, CSPG4, FHOD1, ZKSCAN4, ARC, CSF2RA, FGD5, PUM2, TMEM132E-DT, RIPPLY1, ZNF536, LRRN3, ZNF33A, CERT1, MAK, ZSCAN16, BET1, CEP350, CDK15, PARP8, SLC13A4,
OR13A1, ZFP36L2

Link: http://www.targetscan.org/cgi-bin/targetscan/vert_70/targetscan.cgi?mirg=hsa-miR-198
